NFYA
Homo sapiens, Enrichr library Transcription Factor PPIs

Set type: proteins that physically interact with the named protein or belong to its complex

Genes (42):
- TBP (TATA-box binding protein)
- SRF (serum response factor)
- HMGA1 (high mobility group AT-hook 1)
- CREB1 (cAMP responsive element binding protein 1)
- ATF6B (activating transcription factor 6 beta)
- SREBF2 (sterol regulatory element binding transcription factor 2)
- TP53 (tumor protein p53)
- ZHX1 (zinc fingers and homeoboxes 1)
- BRCA1 (BRCA1 DNA repair associated)
- ATF2 (activating transcription factor 2)
- UBC (ubiquitin C)
- APP (amyloid beta precursor protein)
- PWP1 (PWP1 homolog, endonuclein)
- ATF6 (activating transcription factor 6)
- POLR2A (RNA polymerase II subunit A)
- TAF11 (TATA-box binding protein associated factor 11)
- PAPOLG (poly(A) polymerase gamma)
- USF2 (upstream transcription factor 2, c-fos interacting)
- EP300 (EP300 lysine acetyltransferase)
- NFYB (nuclear transcription factor Y subunit beta)
- SP1 (Sp1 transcription factor)
- ZHX3 (zinc fingers and homeoboxes 3)
- NFYC (nuclear transcription factor Y subunit gamma)
- NR5A1 (nuclear receptor subfamily 5 group A member 1)
- CEBPA (CCAAT enhancer binding protein alpha)
- SPI1 (Spi-1 proto-oncogene)
- TAF12 (TATA-box binding protein associated factor 12)
- APPBP2 (amyloid beta precursor protein binding protein 2)
- SRSF1 (serine and arginine rich splicing factor 1)
- RPS6KA6 (ribosomal protein S6 kinase A6)
- ELF1 (E74 like ETS transcription factor 1)
- JUN (Jun proto-oncogene, AP-1 transcription factor subunit)
- TAF6 (TATA-box binding protein associated factor 6)
- HDAC1 (histone deacetylase 1)
- CDC25A (cell division cycle 25A)
- CDK2 (cyclin dependent kinase 2)
- KAT2B (lysine acetyltransferase 2B)
- ZHX2 (zinc fingers and homeoboxes 2)
- POU2F1 (POU class 2 homeobox 1)
- KPNB1 (karyopherin subunit beta 1)
- USF1 (upstream transcription factor 1)
- CD74 (CD74 molecule)
